Organism: Homo sapiens
Source: miEAA, GO Annotations indirect mature

microRNAs (3):
hsa-miR-148b-3p, hsa-miR-335-5p, hsa-miR-342-3p

microRNA set: gamma-aminobutyric acid transport (GO:0015812)
